Organism: Homo sapiens
Source: DSigDB
Evidence: ChEMBL activity

Targets (1):
- UQCR10 (ubiquinol-cytochrome c reductase, complex III subunit X)

Compound: Famoxadone
